GO term: heme B transmembrane transporter activity
Species: Mus musculus
Database: Gene Ontology annotations
Description: Enables the transfer of heme B from one side of a membrane to the other.
Identifier: GO:0170003
Parent terms: is a heme transmembrane transporter activity
Aspect: molecular function
Evidence codes: IMP mutant phenotype

Genes annotated directly (1):
- Flvcr1 (feline leukemia virus subgroup C cellular receptor 1): enables, IMP PMID:23187127; IMP (occurs in mitochondrial inner membrane) PMID:23187127
